Transcription factor: ATF7 (activating transcription factor 7)
Species: Homo sapiens
Database: ChEA3 tissue library, skin
Content: genes co-expressed with the factor in samples of this tissue

Co-expressed genes (299):
GATAD2B, NCOA6, WASF2, TMEM131, WNK1, HGSNAT, GLI3, KIAA1217, HIVEP1, EP300, AIG1P1, PATL1, ABI3BP, NUP214, PCDHGC4, MT-ND4L, SERTAD2, SCAF4, MARF1, PRDM2, RAP1A, ZMIZ1, ATXN7, FKBP1AP2, BHLHE40,
PRRC2C, ARHGAP32, NFIC, CLASP1, RAB11FIP1P1, ACVR1B, SOS1, RAB7A, RFX7, DVL3, SPEN, EFCAB14, PPP1R13B, HIVEP3, CCNI, AC013410.2, MTSS1, SNAI2, SGPP2, POM121C, KREMEN1, PHF21A, CRTC3, KMT2D, FZD1,
MED14, NFIX, MRTFB, GPATCH8, HIVEP2, AC011431.1, PLXDC2, NUMB, SP1, SP2, BACH2, SRRM2, PLXDC1, OTULIN, FOXJ2, KAT6A, VN1R21P, USF3, TP63, IDS, NECTIN1, MTRNR2L6, RPL31P20, CASP14, CTTNBP2NL,
SLCO2A1, CREBBP, DDI2, LATS1, MEF2D, ARHGAP35, OTX1, LRRC15, MTUS1, RAPH1, RCOR1, CDR1, MEF2A, MTRNR2L2, CRYBG1, MXRA5, SRCAP, RP11-797H7.1, KDM1B, N4BP1, SMAD1, ZBED3, WIPF2, BMPR2, OR7E7P,
MTRNR2L8, GAREM1, ATP2A2, RERE, SETD5, OTUD4, SMG7, GSK3B, AFF4, ARHGAP21, CTNND1, PGLYRP3, LRRFIP1, CCDC3, SH3GLB1, MAP4, AC021106.1, NIPBL, ZFP36L1, RAB5B, SOSTDC1, NDE1, MTCL2, KMT2A, TGFB3,
SLC2A3P1, MTF1, RP11-112L18.1, ERC1, CREB5, R3HDM1, CREB3L2, SEMA4A, RP11-815I9.5, RNF152, SIK3, SAMD4B, CCNYL1, KIAA1671, MBNL3, OLFML2B, PROSER1, PTPN21, DCAF5, RP11-1113L8.6, MTCO1P27, RP11-157L3.6, PRRX1, NHSL2, AC011242.5,
ANTXR1, RBM33, HIPK2, RP11-244H3.4, RPRD2, ZNF592, BRD4, WDFY3, ELF4, GPX3, TANC2, NFAT5, CCL21, NR1D1, SLAMF8, SAP130, C2CD2, SERPING1, CCDC6, B4GALT1, ATP10D, HMGB1P19, RP3-389A20.5, SLC22A23, STIM2,
SRY, RP11-17P16.2, SNAP29, TAB2, ERG, KLF3, MICAL2, IQSEC1, ANKHD1-EIF4EBP3, EEIG1, WASL, CBL, MAX, ASH1L, ZDHHC9, F8A3, NCOR2, VCAN, DICER1, RP11-155N3.4, GAB1, TAOK1, SYNPO, ALOX12B, PABPC1,
SLC31A1, C2CD3, IGHEP2, KDM6B, MED13L, PTBP3, SPRED2, S100A7A, CTAGE8, RP11-274B21.1, PCDHGB7, POM121, SDR42E1, EGFR, NCOA1, SOX7, SLC12A6, MT-ND1, PCM1, ZCCHC14, ARL4C, CDH22, SUFU, PAK2, TNS1,
AHNAK2, LRIG3, ATXN1L, SETBP1, MS4A14, TPP1, LY6G6C, AHCYL1, IGSF10, AC004920.2, FRRS1, NEO1, SH3PXD2B, PATE3, CSF1R, ARHGEF34P, RNGTTP1, BPTF, PCP4L1, ZNF750, ARCN1, FILIP1L, NCOR1, TET2, PDCD6IP,
RP11-384K6.6, BLNK, ANGPTL2, ZNF609, F8A1, CNNM4, HIGD1AP1, FRS2, KLF7, RANBP9, RP11-927P21.6, RP11-312P21.2, RP11-93O14.1, FOXN1, DNAJC19P5, MPEG1, MAP4K4, ARHGEF12, AIF1, CXCL14, PTPN3, RPL12P20, SYNJ1, SETD2, CTDSP2,
TDO2, MTRNR2L13, AC009060.1, LHX2, AC005588.2, MARK2, ESRP1, YLPM1, LGALS8, HCG9P5, COBLL1, ABCA12, KCTD12, SPDYE2, RAB25, PPARD, FOXN3, ADAM12, ZFYVE9P2, QSER1, RAB23, CAMSAP2, GJB2, BMP2K
